regulation of translation at synapse, modulating synaptic transmission
Mus musculus, Gene Ontology annotations

Any process that modulates synaptic transmission by regulating translation occurring at the synapse.

Identifier: GO:0099547
Parent terms: is a modulation of chemical synaptic transmission; is a regulation of translation at synapse
Child terms with annotated genes: regulation of translation at presynapse, modulating synaptic transmission (3); regulation of translation at postsynapse, modulating synaptic transmission (6)
Aspect: biological process
Evidence codes: IDA direct assay; IEA electronic annotation; IMP mutant phenotype; ISO sequence orthology

Genes annotated directly (4):
- Fmr1 (fragile X messenger ribonucleoprotein 1): involved in, IEA
- Mtor (mechanistic target of rapamycin kinase): involved in, ISO
- Cpeb2 (cytoplasmic polyadenylation element binding protein 2): involved in, IDA (occurs in glutamatergic synapse; occurs in brain) PMID:29141213; IDA (occurs in glutamatergic synapse; occurs in hippocampal formation) PMID:29141213; IMP (occurs in glutamatergic synapse; occurs in brain) PMID:29141213; IMP (occurs in glutamatergic synapse; occurs in hippocampal formation) PMID:29141213
- Cpeb1 (cytoplasmic polyadenylation element binding protein 1): involved in, IDA (occurs in glutamatergic synapse; occurs in hippocampal formation) PMID:18716208; IMP (occurs in glutamatergic synapse; occurs in hippocampal formation) PMID:18716208

Further genes annotated to more specific terms (7):
Eif4a3, Fxr2, Fxr1, Cyfip1, Eif4a3l1, Eif4a3l2, Eif4e
